# thymidylate synthase activity

Organism: Caenorhabditis elegans
Source: Gene Ontology annotations
Aspect: molecular function
Evidence codes: IBA biological aspect of ancestor; IDA direct assay; IEA electronic annotation

Catalysis of the reaction: 5,10-methylenetetrahydrofolate + dUMP = 7,8-dihydrofolate + thymidylate.

Genes annotated directly (1):
- tyms-1 (Thymidylate synthase): enables, IDA PMID:16145941; IDA PMID:22072032; IEA; IBA

Identifier: GO:0004799
Parent terms: is a 5,10-methylenetetrahydrofolate-dependent methyltransferase activity
